Gene list: negative regulation of meiotic cell cycle (GO:0051447)
Species: Caenorhabditis elegans
Database: WormEnrichr library GO Biological Process AutoRIF Predicted zscore
Set type: genes predicted for the term from their co-expression with genes already linked to it

Genes (200):
abi-1, acs-13, apx-1, ari-1.4, B0432.8, C01F1.6, C06A1.4, C08F8.3, C16C8.12, C27C12.3, C27D9.1, C50B6.3, C50E3.11, C50E3.5, car-1, cbd-1, cdc-25.1, cdc-48.1, ced-2, ced-3, cey-2, cey-3, cgh-1, chin-1, chs-1,
cpar-1, cpb-3, cpg-1, cpg-2, cyb-2.1, cyb-2.2, cyp-31A2, D1044.6, daf-18, daz-1, deps-1, dgtr-1, egg-1, egg-2, egg-3, egg-5, egg-6, elli-1, ent-5, era-1, exo-3, F02E8.4, F13B12.6, F19B10.5, F23D12.2,
F31F6.1, F31F6.2, F31F6.3, F33E11.3, F41G3.6, F43D2.2, F52B5.2, F54E12.2, F55A11.7, F56C9.10, F56C9.3, F56C9.6, fsn-1, gfat-1, gfat-2, gla-3, gld-3, gld-4, gldi-5, gln-5, gln-6, glp-1, gls-1, gpd-1, gpd-4,
gras-1, gsox-1, gyg-2, H04D03.2, haps-1, hat-1, hmg-12, hmg-20, hop-1, hpo-40, hrde-1, hxk-1, icp-1, ifet-1, ima-1, ima-2, ing-3, inx-22, K04C1.5, K09E3.7, K12D12.5, kca-1, kin-4, let-99, lin-54,
lotr-1, maco-1, maph-1.2, marc-3, mcm-2, meg-1, meg-2, meg-4, memi-1, memi-2, memi-3, mex-1, mex-5, mex-6, mip-1, mip-2, mre-11, mrp-4, nasp-2, nefr-1, neg-1, nemp-1, nos-1, npp-7, npp-9,
ntl-2.2, num-1, oma-2, ooc-3, oops-1, orc-1, par-3, perm-1, pgap-1, picc-1, pie-1, pig-1, plk-1, plk-3, pos-1, pph-4.2, ptc-1, ptr-2, puf-10, puf-11, puf-3, puf-5, puf-6, puf-7, pup-2,
R04D3.3, rcor-1, rga-3, rme-2, rnp-8, rskn-1, samp-1, scc-1, sel-5, sep-1, set-14, snpc-1.2, spn-4, sqv-5, sumv-1, sun-1, sup-17, T01C3.3, T07C4.3, T19B4.5, T22D1.5, T24D1.3, tag-266, tbc-20, tdc-1,
tpxl-1, trcs-2, tric-1B.2, unc-59, unc-71, usip-1, W03C9.2, W04A8.6, W05F2.3, W06B4.1, wago-1, wago-4, wdr-5.3, wee-1.3, xnd-1, Y14H12B.1, Y43E12A.3, Y56A3A.16, Y57A10A.31, Y65A5A.2, zif-1, zipt-7.1, ZK616.5, zwl-1, zyg-11
